Organism: Homo sapiens
Source: Harmonizome dataset TargetScan Predicted Conserved microRNA Targets
Set type: microRNA
Association: target gene-microRNA associations predicted using conserved miRNA seed sequences
Measurement: association by computational motif search

Genes (218):
UBL4A CLSTN1 PWWP2A PAF1 DAZL SENP2 ITGA10 KIF14 ID2 MTF1 SENP5 PFDN2 FGD6 FHIP2A ZRANB2 TMED1 IER5 CREBRF HARS1 MATCAP1 GNAI3 SGMS2 ABCC1 AS3MT GATAD2B
SLC24A1 ZFHX4 MRPS26 NR2F2 HDDC3 SNX4 CRX CYLD DCUN1D4 KHDC4 DND1 LCORL AMBRA1 VAPB TBC1D13 SLC10A7 POU3F2 STX16 CREB5 CMPK1 MAPK8IP2 DNAJC3 SCN4A TXLNG KIF9
ZC3H12A CCER1 AOPEP BMP2 SLC49A4 FAM117B SLC25A41 MYCL HNF1B TUB ICMT RAD18 RAB1A ARMC8 PAK6 WBP1L DBT WIPF1 CTIF DACH1 ZKSCAN3 MEX3A HIC2 FRMPD4 ZWINT
YPEL2 SYT6 COL22A1 L2HGDH AP2B1 INSM2 C5orf24 PITPNB WFIKKN2 SMG1 SPOCK2 KATNIP KIF21B RHEB BTG1 CLCN6 MAP2K4 C1GALT1 KLF3 ZBTB8A ERBB4 CHL1 NPM1 ZNF629 C1QTNF1
UBE2D3 CNTN2 ZER1 HNRNPA2B1 TCF15 DCX MSTO1 WSB2 CRISPLD2 SLC34A2 DAPK2 ARRDC2 RHOQ RAB14 MOB1B NKAPD1 SLC7A14 ASH1L CRTC2 TCF4 NUDT4 NXPE3 MAP3K2 ICA1L HNRNPA3
MAPKAPK3 CRLS1 TAOK1 B4GALNT1 AAK1 GNA12 YAF2 PGAP2 FZD7 DTL PHF14 AK4 KCNN2 LGALS8 HELZ INHBB MMP24 SEMA5B ZHX3 KCNG3 DENND1A RASL12 LEPR PDE1B EDEM3
SPIN1 ELMO1 GLDN GDA IL12B IGF1R RGS7BP COLGALT2 BCL9L TRAF3 MTMR3 EPOP LIPH FOXN3 ST6GAL2 CTDSPL ATP2A3 SNX33 RUNX1 ZCCHC4 CREB1 CPEB2 INSYN2A MAVS TAF1
DNAJC24 MMP16 KPNA4 CTTNBP2NL MTR CCDC9B NOS1 CLOCK STEAP3 ELF3 POMT2 SLC7A6 ZNF282 RAB3B C21orf91 DCAF10 STRN LCOR SLC9A8 WWTR1 FAT3 TNPO1 QKI ERG SLC30A8
MIR1915HG SLC7A11 MTDH SERINC5 FBXL20 SORT1 STX11 PGAP1 PHF21A NFIA TNRC6B RORA DCLK1 BEND4 ONECUT2 PRTG NFIX SDK2

Gene set: hsa-miR-4256
Link: http://www.targetscan.org/cgi-bin/targetscan/vert_70/targetscan.cgi?mirg=hsa-miR-4256
